# NME6

Organism: Homo sapiens
Source: miEAA, miRTarBase mature

microRNAs (54):
- hsa-miR-302a-3p
- hsa-miR-3159
- hsa-miR-98-5p
- hsa-miR-484
- hsa-miR-520e-3p
- hsa-miR-4653-5p
- hsa-miR-106a-5p
- hsa-miR-20a-5p
- hsa-miR-6869-5p
- hsa-miR-302d-3p
- hsa-miR-378j
- hsa-miR-6839-5p
- hsa-miR-186-3p
- hsa-miR-373-3p
- hsa-miR-17-5p
- hsa-miR-150-5p
- hsa-miR-302e
- hsa-miR-7151-3p
- hsa-let-7b-5p
- hsa-miR-619-5p
- hsa-miR-4438
- hsa-miR-302c-3p
- hsa-miR-520d-3p
- hsa-miR-6727-3p
- hsa-miR-4682
- hsa-miR-520h
- hsa-miR-4740-3p
- hsa-miR-6778-3p
- hsa-miR-526b-3p
- hsa-miR-372-3p
- hsa-miR-3155b
- hsa-miR-93-5p
- hsa-miR-5571-5p
- hsa-miR-520c-3p
- hsa-miR-1287-5p
- hsa-miR-520b-3p
- hsa-miR-6819-3p
- hsa-miR-520a-3p
- hsa-miR-20b-5p
- hsa-miR-106b-5p
- hsa-miR-4252
- hsa-miR-1227-3p
- hsa-miR-4722-3p
- hsa-miR-302b-3p
- hsa-miR-3155a
- hsa-miR-4279
- hsa-miR-1292-3p
- hsa-miR-3921
- hsa-miR-1976
- hsa-miR-6747-3p
- hsa-miR-519d-3p
- hsa-miR-520g-3p
- hsa-miR-6877-3p
- hsa-miR-6504-3p
